Organism: Homo sapiens
Source: miEAA, NPInter mature

microRNAs (7):
hsa-miR-101-3p, hsa-miR-222-3p, hsa-miR-410-3p, hsa-miR-4327, hsa-miR-545-3p, hsa-miR-561-3p, hsa-miR-599

microRNA set: PLXNA2
